Transcription factor: HSF2 (heat shock transcription factor 2)
Species: Homo sapiens
Database: TransmiR v3, literature

Activated microRNAs (3):
- hsa-mir-182: PMID 25394902
- hsa-mir-96: PMID 25394902
- hsa-mir-183: PMID 25394902
